Gene list: Acute hepatitis
Species: Homo sapiens
Database: Enrichr library DisGeNET
Set type: genes associated with a disease
Resource: https://www.disgenet.org

Genes (25):
PCNA JUNB IGHG3 GPT ATP7B ASL ATG7 SLC25A15 HGF IFNG TXN OPRM1 AFP ERVK-19 ERVK-11 CXCL8 TGFA GOLM1 NTSR1 F2 ERVK-9 BTK IFNB1 EXT1 NTHL1
